BL2130 (RBM15)
Homo sapiens, Harmonizome dataset NURSA Protein Complexes

Set type: protein complex
Association: protein-protein complex associations by identification of protein in complex recovered using IP-MS
Measurement: protein complex by immuno-precipitation followed by mass spectrometry

Genes (251):
WIZ, SPTBN1, MTHFD1, S100A9, PUM1, SNRPA1, TAF9, LOC653155, ZNF148, ELF1, PRPF31, CDK9, TPI1, HSPD1, PPP1R9B, CTNNA1, INTS1, TOP2A, CCT7, PCBP3, PLRG1, SBNO1, NOM1, SCAF8, SLF2,
BABAM2, NHP2, RANGAP1, CNOT2, GNL3L, ELF4, HSPA9, RCOR1, FLNA, SEPTIN2, HDLBP, TUBB4B, NFATC2IP, ZC3H18, TUBB3, MTA3, H2AC25, WDR5, SMARCC2, HMBOX1, SRSF3, PUF60, UBAP2L, PCBP1, H2BC21,
GATAD2A, RBBP6, RFC2, SP1, TARDBP, NUMA1, KPNA4, POLR1B, MED31, ENO2, CCNB1, CKAP5, CDK3, TTK, PRPF40A, DIDO1, SF3B3, EIF4G1, VIRMA, NDUFC2, ASH2L, ARHGEF2, CNOT12, DDX5, SENP6,
GATAD2B, GTF2I, ARFGAP2, RANBP2, CCAR1, SMC1A, PRPF19, CLASP2, RACGAP1, KPNA2, HNRNPF, INO80E, GCN1, UCHL5, PNO1, HCFC1, CBLL1, CHD3, SPEN, CHD4, METTL14, RBBP5, CNOT1, NONO, HNRNPA3,
SCYL2, KIF23, CNOT3, ACTR8, CCT3, METTL3, TPR, LMNA, NUSAP1, CLTC, HSPA1L, GPKOW, TOP2B, NOP58, TOX4, TMPO, DKC1, CLASP1, NOLC1, CHD8, SLTM, NUP214, MIDEAS, ANXA2, TOP1,
VEZF1, NAT10, DNTTIP1, MDC1, RPLP2, GTF3C2, TPX2, MED10, EIF2S1, SYMPK, SRRM2, DNM2, ANAPC7, TUBA4A, TAF10, CCDC57, EHMT2, EP400, PPP1R10, PAF1, PTBP1, POLR1A, AHNAK, EEF1A1, CDC73,
PAXIP1, MATR3, DDX52, CCT4, MBP, CHERP, ELF2, MKI67, GFAP, MED16, POLR1C, SNRPE, TUBB, INO80, HNRNPC, ZC3H13, TBL1X, MED17, MAX, U2AF2, CHTOP, SNRPD3, ZNF281, SUPT16H, CDC5L,
HNRNPA2B1, RBM15, SMC3, ZNF143, ZFR, ALYREF, TFPT, KANSL3, THOC6, SRRM1, KIF22, TUBB6, HNRNPD, HSPA8, TAF12, COPZ1, SAMD1, KNOP1, RFC4, RPS17, HNRNPU, NFRKB, SNRPG, HIP1R, PCBP2,
CHD9, RPL14, RIF1, PABPC4, POLR2C, ACTG1, TCOF1, UBA52, ILF2, WTAP, HNRNPK, RPRD2, TUBA1C, CXXC1, ORC1, SNRPD1, GTF2E1, RFC1, SMARCA4, MED21, PHF3, AP2A1, ELOC, MED1, SMARCD3,
MBD3, RAVER1, INTS4, SUPT6H, THOC2, C12orf57, SRSF10, HNRNPA1, TUBB2B, ROCK2, ATP5F1B, SETD1B, NPM1, ECT2, PHF8, POLR2A, KPNB1, POLR1G, PRPF6, TKT, HDAC2, SPTAN1, BRD2, RBM39, ACTR5,
HSPA1B
